Organism: Schizosaccharomyces pombe
Source: PomBase single-locus phenotype annotations

Genes whose perturbation gives this phenotype (11):
- ade1 (phosphoribosylamine-glycine ligase/phosphoribosylformylglycinamidine cyclo-ligase): ade1- (unknown, Not assayed or wild type, cell growth assay) PMID:17248775
- ade10 (bifunctional IMP cyclohydrolase/phosphoribosylaminoimidazolecarboxamideformyltransferase): ade10-424 (amino_acid_mutation, Not assayed or wild type, cell growth assay) PMID:31900332; ade10-68 (amino_acid_mutation, Not assayed or wild type, cell growth assay) PMID:31900332
- ade2 (adenylosuccinate synthetase Ade2): ade2::URA3 (disruption, cell growth assay) PMID:1448066; ade2- (unknown, Not assayed or wild type, cell growth assay) PMID:17248775
- ade3 (phosphoribosylformylglycinamidine synthase Ade3): ade3- (unknown, Not assayed or wild type, cell growth assay) PMID:17248775
- ade4 (amidophosphoribosyltransferase Ade4): ade4-24 (unknown, Not assayed or wild type, cell growth assay) PMID:8082193; ade4-51 (unknown, Not assayed or wild type, cell growth assay) PMID:8082193; ade4-315 (unknown, Not assayed or wild type, cell growth assay) PMID:8082193; 3 more
- ade5 (phosphoribosylglycinamide formyltransferase): ade5- (unknown, Not assayed or wild type, cell growth assay) PMID:17248775
- ade6 (phosphoribosylaminoimidazole carboxylase Ade6): ade6- (unknown, Not assayed or wild type, cell growth assay) PMID:17248775
- ade7 (phosphoribosylaminoimidazolesuccinocarboxamide synthase): ade7- (unknown, Not assayed or wild type, cell growth assay) PMID:17248775
- ade8 (adenylosuccinate lyase Ade8): ade8- (unknown, Not assayed or wild type, cell growth assay) PMID:17248775
- ade9 (trifunctional formate-tetrahydrofolate ligase/methenyltetrahydrofolate cyclohydrolase/methylenetetrahydrofolate dehydrogenase): ade9- (unknown, Not assayed or wild type, cell growth assay) PMID:17248775
- ado1 (adenosine kinase): ado1delta (deletion, cell growth assay) PMID:12827445

Phenotype: growth auxotrophic for adenine
Auxotrophy in which a cell is unable to synthesize adenine, and therefore requires adenine in the medium for vegetative cell growth.
Identifier: FYPO:0000747
Synonyms: adenine auxotrophy; growth auxotrophic for adenine during vegetative growth
Parent terms: is a auxotrophy
